Organism: Homo sapiens
Source: Enrichr library Jensen COMPARTMENTS
Set type: proteins located in a subcellular compartment
Resource: http://compartments.jensenlab.org/

Genes (60):
- ELN (elastin)
- H2AZ1 (H2A.Z variant histone 1)
- FBN2 (fibrillin 2)
- HMGN1 (high mobility group nucleosome binding domain 1)
- KNL1 (kinetochore scaffold 1)
- ZP3 (zona pellucida glycoprotein 3)
- DALIR (DNMT1-associated long intergenic non-coding RNA)
- CRYGS (crystallin gamma S)
- H1-1 (H1.1 linker histone, cluster member)
- NCK1 (NCK adaptor protein 1)
- PEX14 (peroxisomal biogenesis factor 14)
- PEX11A (peroxisomal biogenesis factor 11 alpha)
- ETS1 (ETS proto-oncogene 1, transcription factor)
- VWF (von Willebrand factor)
- ZP1 (zona pellucida glycoprotein 1)
- CENPA (centromere protein A)
- RAD52 (RAD52 DNA repair protein)
- LAMA1 (laminin subunit alpha 1)
- GRN (granulin precursor)
- H2BC21 (H2B clustered histone 21)
- YEATS4 (YEATS domain containing 4)
- HNRNPA1 (heterogeneous nuclear ribonucleoprotein A1)
- ADAMTS13 (ADAM metallopeptidase with thrombospondin type 1 motif 13)
- MFAP2 (microfibril associated protein 2)
- SNCA (synuclein alpha)
- TGFBI (transforming growth factor beta induced)
- APOH (apolipoprotein H)
- ST13 (ST13 Hsp70 interacting protein)
- PPY (pancreatic polypeptide)
- FAS-AS1 (FAS antisense RNA 1)
- ARSB (arylsulfatase B)
- CTCF (CCCTC-binding factor)
- NXN (nucleoredoxin)
- H2AC18 (H2A clustered histone 18)
- MFF (mitochondrial fission factor)
- CTSK (cathepsin K)
- RANBP2 (RAN binding protein 2)
- H2AB1 (H2A.B variant histone 1)
- H1-0 (H1.0 linker histone)
- STUB1 (STIP1 homology and U-box containing protein 1)
- NCR2 (natural cytotoxicity triggering receptor 2)
- NMT1 (N-myristoyltransferase 1)
- PALLD (palladin, cytoskeletal associated protein)
- SUB1 (SUB1 regulator of transcription)
- HNRNPU (heterogeneous nuclear ribonucleoprotein U)
- UBE2I (ubiquitin conjugating enzyme E2 I)
- IFI16 (interferon gamma inducible protein 16)
- LRP2 (LDL receptor related protein 2)
- XPA (XPA, DNA damage recognition and repair factor)
- RANGAP1 (Ran GTPase activating protein 1)
- NUTF2 (nuclear transport factor 2)
- H2AC20 (H2A clustered histone 20)
- HCK (HCK proto-oncogene, Src family tyrosine kinase)
- GP1BA (glycoprotein Ib platelet subunit alpha)
- ZP4 (zona pellucida glycoprotein 4)
- GNAS (GNAS complex locus)
- ZP2 (zona pellucida glycoprotein 2)
- C4A (complement C4A (Chido/Rodgers blood group))
- SUMO1 (small ubiquitin like modifier 1)
- FBN1 (fibrillin 1)

Gene list: Collagen beaded filament
